Gene set: X-linked mental retardation type Raynaud
Species: Homo sapiens
Database: Enrichr library Rare Diseases AutoRIF ARCHS4 Predictions
Set type: genes associated with a disease
Resource: https://amp.pharm.mssm.edu/geneshot/

Genes (200):
ACACA, ADGRL2, ADH5, AFDN, AGPAT4, AP2B1, ARID1A, B4GALNT4, BCL9, BCORL1, BEX3, BRWD3, CACHD1, CBX1, CBX2, CBX5, CDH2, CDK5RAP2, CDON, CHD4, CHD7, CKAP5, CNTFR, COL26A1, COL2A1,
COL4A6, CRB2, CSNK2A1, CTNNB1, DCHS1, DDX17, DHFR, DHX40, DMRTA1, DMTN, DYNC2I1, EFNB2, ENAH, EPB42, EZH2, FAM171A2, FKBP8, FRAS1, FZD3, GGTLC5P, GJC1, GLI3, GOLM1, GREB1L, GTF2I,
GYPC, HACD3, HBM, HBQ1, HES5, HIP1, HMGB3, HNRNPA0, HNRNPA1, HNRNPA2B1, HNRNPA3, HNRNPD, HNRNPH3, HNRNPU, HUWE1, IFT81, IGDCC3, IGF2BP1, IGF2BP2, IGF2BP3, IGFBP2, IL17RD, ILF3, IPO5, ISYNA1,
KDM1A, KDM3B, KDM5B, KHDRBS1, KIF4A, KPNB1, LIN28B, LRP2, LRRN1, MACROH2A2, MAGEF1, MAP1B, MARCKSL1, MDK, MED14, MEST, MID1, MIMS2, MLLT1, MPDZ, MYEF2, MYH10, NAP1L1, NASP, NAV1,
NEO1, NINL, NIPSNAP1, NLGN2, NLGN3, NONO, NSD1, NSD2, NUCKS1, NXN, NYNRIN, OBSL1, OGA, OR2W3, ORC6, OSBP2, OTX1, PARP1, PCGF2, PHF6, PLCG1, PLEKHA8, POU3F3, PRDX2, PRPF8,
PRRC2B, PRTG, PSIP1, PTPN13, PTPRS, RBM25, RCOR2, RNF10, RP11-21G15.1, RPS15A, RPS3AP24, RSF1, SALL2, SDK2, SEPTIN2, SFPQ, SLC25A39, SMARCA4, SMARCA5, SMARCC1, SMARCD1, SMC1A, SMC3, SMO, SNRNP200,
SOX1, SOX12, SOX3, SP8, SREBF2, SRGAP3, SRRM1, SSBP3, STRADB, SUGP2, TCAF1, TCF3, TEAD2, TENM3, TET1, TIMELESS, TJP1, TNPO1, TNRC6A, TOP1, TOP2A, TPBG, TPR, TRIM24, TSPAN11,
TSPAN18, TSPAN6, TUBB, UBA1, UBB, UBE2O, UBE2R2, USP22, VANGL2, WASF3, WLS, WNK1, XPO7, YLPM1, ZC3H13, ZIC1, ZIC2, ZIC5, ZMYM3, ZMYM4, ZNF423, ZNF521, ZNF532, ZNF618, ZNF664
